Organism: Homo sapiens
Source: ChEA3 tissue library, colon
Content: genes co-expressed with the factor in samples of this tissue

Co-expressed genes (300):
PIDD1, FBF1, PTOV1, LRSAM1, CERS4, WDR83, PPP1R3F, USP11, ULK1, ARMC5, KAT8, ZDHHC1, SEMA6C, WDR86, SH3BP5L, FAAP100, TAF6L, CLASRP, HDAC10, SGSM2, ENKD1, CORO6, ZFTRAF1, C16orf86, DEAF1,
QRICH1, RADIL, AC138969.4, NTMT1, SCNN1D, XAB2, HSF1, SFSWAP, CRTC1, STARD3, YJEFN3, FLYWCH1, UCKL1, SYNGAP1, TOP3B, CTU1, NPEPL1, CIMIP2B, HAPLN2, IL11RA, SYMPK, NUDT18, SIN3B, RFNG, FBRSL1,
INTS15, PLA2G4B, ADHFE1, RP11-195F19.5, P4HTM, ATRIP, BRSK2, USP20, THOC6, LDB1, CNTROB, TENT4A, FXR2, NAT9, DEXI, PNPLA6, NOSIP, TAF1C, IFT27, CCDC154, TSSK6, CLCN7, SNRNP70, NXF1, CUL9,
STAG3L1, RNF31, RUFY1, ZNF324B, STIMATE-MUSTN1, BAHCC1, NUBP2, ZNF653, LYSMD4, MIB2, UBE2F-SCLY, FAM229A, LIN37, ACD, FHL3, SELENOO, RP11-541E12.1, OXLD1, RNF220, TJAP1, TMEM8B, PANK2, MUTYH, ASIC3, RP11-793H13.10,
PRKRIP1, SUPT20HL2, SUFU, NOL3, PEX6, DALRD3, PMS2P2, WBP2, U91328.2, TMEM256-PLSCR3, GADD45B, FAM193B, RFESD, ABHD17AP6, LCAT, RHBDD3, KCNAB3, TMEM86B, YPEL4, DMPK, RAP2CP1, RPL37AP1, TBKBP1, TEC, AC037459.4,
MPP2, MAN1B1, ZNF335, SLC25A41, KLC2, CCDC9, WASH6P, EIF4BP9, ATG4B, MEX3B, CFAP410, H2BC20P, GDI1, SAT2, HMG20B, KRI1, PYCR2, RASSF1, SPMAP2L, TCEA2, CTB-50L17.10, SLC66A1, SAXO4, SNAP47, NKAPL,
LEMD2, B4GALNT4, ZNF235, PROCA1, POLL, TUT1, FBRS, CDC34, TLE2, TAFAZZIN, MAST1, TAF10, ANAPC2, MAPK8IP3, HIGD2B, NYAP1, EML3, ATP2A1, RP11-290H9.2, TNFRSF8, HDAC5, TRADD, HELQ, RING1, AC004985.12,
CPSF1, ADGRB1, SNAPC4, RP11-211N8.3, SRRT, USF2, ARHGAP33, ZNF316, SHF, MMP17, TCAP, PPP1R12C, STRADA, EHMT2, SSBP4, AC009487.6, SUGP1, RELT, LZTR1, CTD-2135J3.4, UBXN1, ZNF444, CROCC, STK25, ZGLP1,
RP11-1212A22.4, INTS11, GIGYF1, CUEDC2, ADRB2, RNF10, ELP6, PACSIN1, ACAP3, CTD-3092A11.1, RHOT2, POLRMT, UBXN6, SLC25A28, PAF1, TMEM259, ANO8, RXRB, KIFC2, PPP6R2, RHPN1, PIAS3, NLRP14, CETN3, CIRBP,
ZNF343, CSRNP2, EP400P1, FZR1, NSUN5P2, EIF3G, KAT2A, RBM14-RBM4, CCDC124, WHRN, HEXD, BAIAP3, FBXO44, NHEJ1, LINC02693, PARP16, YJU2B, GPSM1, STX10, USP42, BCL7C, TMEM200B, DXO, ARPC5L, MRPL55,
PMS2CL, TMED1, DEMA1, CXXC1, PLEKHM2, GPX4, SAFB, SDR42E2, DNLZ, TEPSIN, MDGA1, TCF25, POFUT2, FHL5, OTUD5, HES4, IWS1, C5orf34, SF3B4, CSNK1G2, INAFM1, RP4-583P15.15, MADD, ITGB1BP2, C8orf58,
RFX1, TUBGCP6, ZBTB46, CITED4, GRIK5, ARHGEF19, CH17-5A7.1, FBXL15, METTL25B, RAB3A, SAFB2, LMBR1L, KLHDC4, SEC31B, TPRA1, RIBC2, MUM1, GABBR1, BICRA, OGFR, NRBP1, KCTD2, SART1, LENG1, ILKAP

Transcription factor: AKAP8L (A-kinase anchoring protein 8 like)
